Organism: Homo sapiens
Source: miEAA, miRPathDB GO Cellular component mature

microRNAs (1):
hsa-miR-4753-5p

microRNA set: extrinsic component of endoplasmic reticulum membrane
